microRNA set: Fezf2
Species: Mus musculus
Database: miEAA, miRTarBase mature

microRNAs (6):
mmu-miR-377-3p, mmu-miR-466f-3p, mmu-miR-466q, mmu-miR-467f, mmu-miR-669c-3p, mmu-miR-672-3p
